Organism: Homo sapiens
Source: ChEA3, Enrichr query co-occurrence library
Content: the 300 genes that most often appear with the factor in gene lists submitted for enrichment analysis

Co-occurring genes (298):
ZNF502 EGR1 ZNF85 PXDN BHLHE40 DLEC1 ZIK1 ZNF300 ZNF528 ZNF677 ZNF572 ZNF880 NCOA3 GDF15 ZNF354C SERPINB8 COLEC11 ZNF253 CPA4 SLC6A9 ZNF135 ZNF43 ZFP3 ABCB1 ZNF844
AKAP12 ZNF93 NIBAN1 ZNF256 VSIG2 ZFP82 POPDC1 AURKB CYP1B1 IRS1 CHD6 VLDLR ZNF626 FGFR1 ZKSCAN7 ZNF772 PCDHB16 PRKG1 PTGS2 ZNF470 ZNF850 POLR1B ZNF594 GADD45A FOS
ZNF829 FZD9 ZNF793 ZNF701 HERC5 POLR1G ZNF568 PCDHGA5 ZFP28 ZNF239 ZNF649 ZNF132 HHAT PIGU ZNF107 ARHGAP42 ZNF441 OLFM1 SOCS2 CXCL10 CELSR1 CCDC80 ZNF737 ZNF345 PLPPR3
ATF3 LGALSL ZNF426 CTDSP2 FAM20C ZNF566 ZDBF2 LPP ZNF418 ZSCAN18 OSER1 MTHFD2 TSC22D3 GRAMD1C ZNF542P KLF5 LTBP1 ZNF571 ZNF610 RYR2 AMIGO2 SMIM29 ZNF404 TXNIP MELTF
KLF4 PSAT1 ZNF836 PRDM16 NEURL1 TCF7L2 ZNF667 ZNF879 ZNF461 ZNF529 ZNF570 PPP1R15A PDE4B ERRFI1 ARRDC4 BEX2 DDIT4 ZNF615 ZNF350 ZNF493 ZNF154 ZNF662 PTP4A3 RIPOR2 IL1R1
CYP21A2 TGFB2 CPAMD8 ID4 ZNF585B ZNF334 ETNK2 BDNF ASNS PLEKHG1 SLFN5 ITGB8 SHISA9 CLDN1 ZNF736 ZNF675 ZNF578 DHX15 HYAL1 VCAN ZNF660 CADPS2 EFNB2 ABLIM1 ZNF10
ZNF788P ZNF577 ZNF486 SGK3 PRNP PHGDH ID3 ZNF480 CXCL8 ZNF419 JAG1 TRIB3 TNFAIP3 FADS1 PCDH9 ZNF420 ZNF616 ZNF708 ZNF567 ZNF117 DDR2 CLGN SYNE1 INHBE PLK2
IFIT3 ZNF585A ROBO3 IL1RAP GATD3 ZNF606 ZNF454 ZNF347 ZNF559 OAS1 RPL22L1 IFI44 ZNF681 SPRY1 ZFP37 DPYSL2 LRIG3 EGR3 ZNF382 ZNF506 N4BP3 EPRS1 NFXL1 FOSB GPT2
ZSCAN12 ARRDC3 CRIM1 PCDHB15 ZNF583 ZNF92 ZNF287 DNPEP ARID5B SLC16A9 TRIM58 ZNF530 ZNF415 ZNF442 RGS16 KIF5C FLRT3 GBP2 LHFPL3 SIPA1L2 CSTB ZNF197 ZNF582 ZNF682 PTPRN2
CHEK2 DHX8 BMAL1 ZNF260 KIF15 ABTB3 SGK1 ADCY1 TRIM9 VEGFA CD55 ZNF595 DSEL CHAC1 HOOK2 MLF2 ELOVL4 GAS7 STC2 NEDD9 TRIM36 ZNF432 ZNF608 ZNF569 ZNF181
ZNF439 ZNF273 FN1 HECA AUTS2 SLC2A3 PEG10 CCND1 TIMP3 ZFPM2 ZNF141 ZNF680 ZNF285 PROM1 CUX2 CACNA1C RAI14 RCAN2 ANXA1 IFIT1 ZNF268 MAP1B SYNPO2 ZFP30 ZFP14
SLC7A5 NAP1L3 SAMD4A PHLDB2 CBS ZNF14 ZNF302 ZNF433 ZNF221 CYP2J2 ZNF845 LRIG1 DST SERPINE2 DCLK1 CREB5 MEST ADD2 PKN1 DUSP4 ZNF35 CDCP1 XK

Transcription factor: ZNF501 (zinc finger protein 501)
